# mmu-miR-704

Organism: Mus musculus
Source: Enrichr library TargetScan microRNA 2017
Set type: predicted targets of a microRNA
Resource: http://www.targetscan.org/

Genes (1900):
Slco3a1, Hepacam, Cldn10, Zeb1, Mib1, Npas3, Tnfrsf11a, Dgat2l6, Zcchc2, Nelfcd, St3gal1, Galk2, Lrpap1, Chrnb4, Cd84, Tmem260, Entpd7, Spata2l, Rnaseh2c, Slc25a26, Arid4a, Rab27b, Plekhb2, Flrt2, Rnmt,
Gabbr2, Ssh1, Neurl1b, Crebrf, Cdc37l1, Ccdc50, Trank1, Tmprss12, Cplx1, Calml4, Cbfb, Erlin1, Zzef1, Atp11a, Prkg1, Stk40, Rab22a, Shc4, Tnfsf11, Bmp8a, Sorl1, Camk1g, Npr3, Pom121, Fads1,
Gnb1, Rab31, Rab39b, Bean1, Tigd2, Efr3a, Map1a, Efcab14, Akt3, St8sia3, Rad51ap1, Hook3, Rrp15, Rras2, Rtl8b, Enah, Slc37a1, Aqp11, Rapgef1, Zbtb6, Mapk6, Naaladl2, Dlgap1, Cpsf7, ZNF25,
R3hdm1, Mmp13, Frs2, Zc3hav1, Slc27a1, Haus6, Zfp319, Chd5, Arsa, Lnpk, Shank2, St8sia1, Chfr, Hdlbp, Atp2a3, Rbm22, Atp1b4, Col9a1, Caap1, Tent5a, Foxp4, Tmem79, Bbx, Macc1, Commd2,
Cpeb4, Ttn, Cdk13, Smoc1, Gnao1, Pou2f2, Ccdc39, Plekhm3, Capza2, E2f4, Pdk3, C15ORF52, Ptar1, Gm28042, Agbl4, Recql5, Gorab, Sema3a, Ankrd22, Ppp4r4, HLA-DRB4, Map7d2, Fbxo9, Riox2, Maml1,
Kras, Micu3, Cyp2s1, Lrtm2, Pigk, Nhsl1, Armcx3, HLA-DRB5, Map9, Golga7b, Slc9a9, Pigh, Ube2g1, Cdon, Sptb, Ddx21, Micall1, Mgme1, Rhbdd1, Dnajc6, Sgms2, Tm2d1, Shisa7, Phip, Map3k2,
Wasf1, Nudt16, Pyroxd1, Hpse, Hspa5, Cc2d1b, Pcdh7, Chml, Stk10, Flvcr2, Magt1, Slc38a4, Pde7a, Ubr2, Nrg2, Maz, Slc35b4, Gpha2, Zfp14, Smad2, Faim2, Ablim2, Serinc3, Dclk2, Vegfa,
Pkp2, Crkl, Gpr153, Fam53b, Nhlrc3, Bnip3, Dclk1, Abra, Bpnt2, Sgpl1, Rala, Dusp22, Bod1, Tspan9, Serpinb5, Cep68, Nefl, Sbf2, Cacna1b, Spock1, Zfp451, Eeig1, Usp46, Slc24a2, Snx27,
Ghsr, Dtx1, Odf2l, Tafa5, Fahd1, Ccdc88a, Amer3, Plxna3, Gli3, Fth1, Prpf39, Jak2, St6galnac6, C5ORF49, Dync1li2, Sema6a, Lpcat2, Col14a1, Hpgd, Gcnt1, Scara3, Abl2, Chst10, Slc38a2, Tmx1,
Dock3, Cul2, Rbfox1, Mpc1, Incenp, Ostm1, Cep85l, Gosr2, Col11a2, Triqk, Tpk1, Zbtb34, Pex14, Ophn1, Cdc73, Zscan26, Etv5, Slc39a9, Col5a2, Slc14a2, Dgat2, Gtpbp2, Tnks, SERPINA1, Gcm1,
Emsy, Ttc5, Caprin1, Sfmbt2, Rnf146, Grem1, Phlda3, Uros, Gpr161, Lrrc8e, Slc25a2, Eya4, Letm1, Efnb2, Zfp583, Srp9, Ccpg1, Nadk2, Rnft2, Csrnp2, Mobp, Cemip2, Dock1, Krt32, Kbtbd11,
Satb2, Pdgfrl, Rere, Syngr1, Fgfr1, Hnrnpdl, Armc8, Ikzf1, Six4, Fam110b, Lgalsl, Wdfy3, Dld, Atp8b1, Cds2, ST20-MTHFS, Myadml2, Adcyap1, Ppp2r3a, Ccbe1, Vta1, Onecut2, Usp38, Kitl, Klhl42,
Ttc39b, Or2h1, Kif24, Retreg1, Zbtb41, Hdac9, Samd12, Zc3h12c, Sar1a, Zc2hc1a, P4hb, Ppp2r1b, Camk2b, Btbd7, Angpt1, Arhgap20, Lpo, Msr1, Atg10, Hnrnpa3, Phlpp1, Ildr1, Prpf40a, Aldh4a1, Mxd1,
Cnnm4, Tmem52b, Lad1, Foxp2, Atp10b, Ppm1k, Gata3, Slk, Gid4, Fbln2, Rps6kb1, Epyc, Cycs, Isx, Tmem64, St3gal3, Zmiz2, HLA-DRB1, Nudt4, Cnr1, Rflnb, Nek9, Syt13, Eif4h, Rbms3,
Syt9, Hs6st1, Litaf, Slc4a4, KIAA0586, Kcna7, Sema7a, Rbak, Hip1, Krtap4-1, C9ORF170, Stau2, Dctd, Ifitm5, Sh3tc2, Klk15, Tmem132b, Ptprf, Trim33, Cdan1, Ccdc170, Ndst3, Rimbp2, Stn1, Camsap1,
Slc30a6, Tbkbp1, Susd5, Prpf4, Sirt1, KLK2, Nrg3, Krt34, Atxn3, Rims2, Tbc1d24, D630045J12Rik, Slc6a13, Vps13d, Tmem138, Myh11, Slc26a7, Pid1, Fzd3, Pip5k1a, Chic1, Slc25a33, Timp2, Coro1c, Sec14l2,
Blnk, Mtus2, Nfib, Sanbr, Pof1b, Cetn2, Ccs, Creb1, Sobp, Atg4d, Lurap1l, Psd2, Cdca4, Wdr5b, Or4c12, Csnk1a1, Rab6b, Rprd1a, Tnp2, Timp3, Mrpl49, Rnf24, Slc5a1, Bcl2l11, Zfp518b,
Nfe2l1, Polr1f, Dcdc2a, Cops7b, Strada, Phf6, Cdh24, Chd9, Fndc9, Mcm6, Sft2d3, Tent5c, Fat1, Mbd6, Txndc9, Tbc1d8b, Dedd, Hey1, Ripk4, Slitrk6, Psrc1, Tom1l2, Rcl1, Nucks1, Mat1a,
Kdelr2, Mtmr10, Tbc1d5, Plk1, Sh2d1b1, Ccdc117, Scnn1g, Dus4l, Grsf1, Pacsin1, Jmjd6, Usp9x, Nedd1, Syt10, Tgfa, Tmc7, Tmem25, Mars2, Vamp1, Cpm, Mon2, Fryl, Kcna1, Sdc3, Lmln,
Mfhas1, Tlr5, Rab24, Ipo5, Dctn4, Ubp1, Vamp3, Gcc2, Wwtr1, Grem2, Usf3, Tecpr2, Cog6, Ston1, Ferry3, Drc3, Dpp8, Epb41l5, Pdzd7, Clic4, IL26, Ap1s3, Gpr88, Slc25a25, Tcp11,
Cdk14, Tceanc2, Mmut, Nacc2, Hpgds, Nudcd3, Trpa1, Ace2, Nsd3, Glrx, Adcy5, Chrna1, Ankrd34c, Ikbip, Champ1, Dph6, Msx2, Scn3b, Msl1, Glp1r, Snx19, Pcdh19, Fchsd2, Bend4, Pak2,
Nr5a2, Spty2d1, Tldc2, Chtf8, Osbpl6, Ahcyl1, Nhlrc4, Tubgcp3, Tnfrsf8, Mtf1, Spcs1, Hnrnpa0, Wnt8b, Mcc, Pmepa1, Cnot7, Itm2a, Tmem33, Smpd3, Pdgfra, Fut8, Cdc27, Rps6kc1, Reep3, Mex3a,
Stmn2, Mecom, Atp6v0e2, Ext2, Pag1, Slc2a5, Samd4, Xrn1, Hgf, Met, Smcr8, Esr1, Foxj3, Prrc2b, Herpud2, Rnf112, Trhde, Lin7a, Mpped1, Synj1, Pla2g2f, Amer1, Xpo5, Pggt1b, Alpk1, Trmt10b,
Gfpt1, Matcap1, Klf3, Limch1, Ppp2r5d, Kalrn, S1pr3, Acot11, Slc25a34, Tet2, Irf6, Papolb, Atp6v0d1, SPATA12, Rpusd1, ZNF585A, Sacm1l, Pcgf5, Tulp4, Adat2, Dnttip2, Igsf11, Crppa, Prr14l, Rnls,
Arl4a, Nxph4, Pax7, Lynx1, Rbm7, Slc16a1, C1ql4, Aldob, Aanat, Nab1, Tead1, Impg2, Ncs1, Zfp618, Aff2, Gid8, Rab11a, Megf10, Srpk2, Gprin3, Psd3, St8sia2, Zcchc3, Wdfy4, Noxred1,
Cgnl1, Tbl1xr1, Gucd1, C2ORF88, Jph2, Ca7, Cdk5r1, Sox6, CXORF38, Trim14, Nanos2, Peak1, Mapk9, Nhs, Wnt16, Agr3, Hnrnpc, Kat6a, Cbfa2t3, Trim58, Rngtt, Cav1, Atp6v0a2, Ubtd2, Rag1,
Prdm2, Atp2b4, Dnali1, Pfkfb2, Crebzf, Tial1, Exoc6, Disc1, MIR1-1HG, C9ORF85, Bloc1s5, MCF2L2, Kcnip1, C12ORF66, Gja3, Brwd3, C5ORF63, Ubn2, Hlcs, Dcx, Csrnp3, Mpeg1, Slc36a1, Macrod2, Csdc2,
Prickle2, Med13, Itgb8, Haus3, Cdkal1, Ppp2r5c, Slc10a7, Sp4, Nars1, Fzd4, Asap1, Nsun5, Vip, Peli1, Coro2a, Ptgfr, KIAA1211, Rapgef3, Hydin, Tmem65, Nlgn2, Peg10, Zfand6, Nit1, Tlcd4,
Kprp, Pole3, Ranbp10, Prok2, Rab3gap2, Ms4a3, Cbln3, Mynn, Adcy7, Oaz1, Zdhhc3, Ttc33, Impact, Pigz, C2ORF68, Aldh1a2, Usp29, Pax3, Ntn1, Hmgb3, Sema3c, Nsf, Gpr26, C4ORF26, Lrrtm4,
F2rl2, Hs3st5, Shc3, Taok1, Lin28b, Rfx2, Pgr, Tbc1d23, Ptpn14, Mrc1, Gabra2, Zfp385c, Lum, Osbpl7, Wdr26, Ube2n, Tmtc2, Grk3, Mzt1, Pfdn4, Ciao2a, Trarg1, Abcg2, C12ORF76, Gfra1,
Tmem181a, Mllt1, Celf5, Mfap3l, Ppil6, Chrna7, Med29, Ahr, Galnt2, Eaf1, Cacul1, Stx3, Nlrx1, Myo18b, Nkrf, Dpysl2, ZNF324, Spata6, Cables1, Ptpn2, Ccng2, Kpna6, Vash2, Pml, Clint1,
Uhrf1, Slc22a3, Casr, C9ORF64, Cers5, Nfasc, Adamts3, Klhl21, Crtc3, Slc38a1, Snai1, Pard6g, Mtx2, Tex15, Tkfc, Asb1, Klf12, Ampd3, Oprm1, Nudt19, C14ORF39, Zdhhc15, Ankrd34a, Dennd5b, Ppp1r1b,
Fam43a, Derl2, Slc23a1, Fem1c, Zc3h12d, Itpk1, Tgoln2, Ccdc126, Calb1, Ehf, Sfxn3, Stum, Slc4a7, Gch1, Iyd, Mgat3, Baiap2, Ube2ql1, Apool, Sestd1, Svil, Tmc5, Thsd7a, Dcaf10, Hipk2,
Kcmf1, Sema3d, Mlst8, Smarcd1, Dnajc27, Chsy3, Arhgap31, CHRFAM7A, Rhobtb2, Dhtkd1, Gabrr1, Mlh3, Bnc1, Reep1, Apoa4, Mga, Tor1aip2, Tbc1d20, Med27, Ikzf2, Kctd2, Ppp1r15b, Hnrnpu, Slc6a14, Hcfc2,
Cux2, Suv39h1, Adgrg2, Farp2, Eif4a2, Pde8a, Dixdc1, Sptan1, Greb1, Cstf2t, Myo5b, Ctsz, Scn5a, Ntrk3, Tub, B4galt1, Hmgxb4, Enpp6, Gak, Reep5, Mmp16, Myo6, Oprk1, Mras, Rnf44,
Pja1, Scamp1, Edaradd, Unc119b, Pafah1b2, Nedd4l, Snx29, Sepsecs, Prss23, Fam177a, Gpc6, Eda2r, Gpld1, Sstr2, Fastkd2, Rbpms, DNAJC25-GNG10, Sptlc1, Arih2, Lamp2, Lztfl1, Alpk3, Pcdh10, Ppargc1b, Mgat4a,
Cdh22, Mindy2, Cytl1, Eif2a, Cnp, Edc3, Rap1gap2, Kcnmb2, Zfhx2, Slc6a19, Fbxo45, Lmo4, B4galnt1, Rgmb, Prpf4b, Dkk2, Ccdc125, Grik3, Sun1, Scly, Ppbp, Mettl15, Dram2, Pate1, Gng10,
Def8, Eras, Rrp36, Slc12a2, Atp8b4, Nmur2, Pola1, Oxsr1, Cnksr3, Pdcl, Gpcpd1, Tfec, Bphl, Hexa, Rapgefl1, Gxylt1, Nipa1, Acvr1c, Atm, Grin2b, Inpp4b, Mapk1, Dcun1d5, Gpr174, Ccnf,
Zfp704, Btla, Golga4, Smo, Inhbb, Col3a1, Wnt7b, Rtl8a, Ddx1, Timm50, Ric8a, Bhmt2, C1qtnf3, Fam219b, C2ORF72, Galnt16, Gdnf, Dpp10, Agk, Bcl2l14, Dzip1, Ralgapa2, Ubxn10, Susd4, Ndp,
Synpo, Galnt7, Zfp202, Adcy2, Lefty1, C1ORF21, Zbbx, Psme3, Slc26a11, Loxl4, Rmdn2, Ppara, Kcns1, Slco1c1, Tube1, Syde2, Bbs4, Pbld1, Gnl3l, Pdpk1, Trmt1l, Prdm15, Polr2h, Camkk2, Astn1,
Kcnf1, Mmp15, Snx1, Ddx6, Asxl1, Btg1, Mcph1, Glb1l2, Ythdf3, Ubxn7, Tmem248, Ntm, Bahd1, Slc36a4, Plg, Rhoa, Notch2, Dctn5, Cul3, Mettl21a, Ap5m1, Bcr, Anxa7, Auh, Myrf,
Pptc7, Mctp2, Bicd2, Thrb, C1qtnf7, Rfwd3, Gca, Prkcb, Lcorl, Ncoa7, Cyb561d1, Srl, Rpe, Mmab, Odam, Traf3, Peg3, Ero1b, Kif3b, Paip2b, Tex2, Sgms1, Hecw2, Glul, Heyl,
Itih3, Pde4d, Mreg, Egr3, Zc3h12b, Cadm1, Stk35, Grhl2, Zmiz1, Ube2e1, Aldh3a2, Serpind1, Sntb2, Slc25a24, Cyb561a3, Mrtfb, Ikbkb, Slain2, Tlr4, ZNF275, Kcne4, Ntrk2, Unkl, Igf2, Mex3b,
Cdk6, Wdr1, Net1, Cops6, Syncrip, Tmem229b, Fbxl7, Lpgat1, Snca, Gabrb3, Josd1, Jade1, Natd1, Akap14, Cox15, C8ORF82, Cask, Srxn1, Ndst1, Fam163a, Mblac2, Mcur1, Cyb5rl, Neto1, Psen1,
Rab42, Hexim1, Vrk3, Gabra4, Pde5a, Adipor1, Rgs6, Mtdh, Ptgfrn, Rictor, Akap13, Syt2, C10ORF55, Rtf1, Myo1b, Arhgef12, Rab40c, Nrip3, Gdf9, Znhit2, Arap2, Glg1, Traf6, Atp6v1g3, B4galt5,
Pgap1, Cmtm4, Fam107b, Hyls1, Dcun1d3, Fkbp5, Yod1, Nceh1, Mrpl19, Ldoc1, Pcdh17, Kif15, Pafah1b1, Reg4, Tec, Rapgef5, Smg1, Lrit3, Entpd1, Pdlim3, Pnrc2, Zbtb21, C17ORF107, Cnnm2, Klf9,
Ccdc3, Syk, Ank, Foxn3, Csta1, Acox1, Rabl3, Gon4l, Muc21, Cd4, Rexo1, Eepd1, Lypd6, Kcnh1, Tbc1d30, Rora, Pdk1, Snph, Myo3b, Rnf111, Myo5a, Ube2l3, Frem1, Map3k9, Carf,
Vma21, Gng2, Zfp518a, Phldb1, Cdk5r2, Zmym2, Phka2, Pfkfb3, Lrp8, Epg5, Twf1, Pla2g4b, Crisp2, Kdm1a, Satb1, Lpp, Lancl2, Trim67, Spag9, Cadm2, Btbd9, Mtmr3, Ccn4, Ncoa1, Cetn1,
Srek1ip1, Per2, Ippk, Fam219a, Spin1, Zcchc13, Upf2, Vsir, Ptgir, C11ORF54, Fam13a, Larp4b, Tex22, Tmem167, Oga, Tnrc6c, Grk2, Phf8, Nras, POM121C, Zbed4, C3ORF70, Clmp, Angel2, Shpk,
Prx, CLCA4, Igdcc4, Atxn10, Sys1, 6430548M08Rik, Il7, Zmat3, Ifi30, Pitpnm2, Prkaa1, Col4a4, C20ORF202, Cacnb4, Tef, Ndufb4, Gmeb2, Cbr4, Cyp27a1, Gadl1, Sacs, Krcc1, Sdk1, Morf4l1, Cirbp,
Tmed2, C16ORF71, Tmem120b, Sdc4, C9ORF84, Cd46, Cux1, Tmem63c, S1pr1, Nsd2, Erich3, Necab3, Lox, Rab3b, Rps6ka5, SLC35E2B, Nmt2, Pdp1, Gtf2a1, Ccdc33, Serpinb13, Fgf5, Fyco1, Dusp4, C5ORF51,
Slc24a1, Lhfpl3, Azi2, Epha3, Isl1, Ctnnbip1, Tesmin, Clcn5, N4bp3, Cwc15, Ube2d3, Ric3, Qtman, Igf2bp1, Plekhg1, Ptgs2, Sytl4, Ssna1, Myh15, Nxph2, Aida, Gripap1, Stk3, Igf1, Elovl4,
Pbx1, Myo10, Flvcr1, Sf3b3, Phtf2, Txndc12, Sec14l4, Kmt2a, Rffl, Fmr1, Mtmr7, Npy5r, Atp2b3, Tbc1d2b, Cnpy1, ZNF567, Lrrc55, Klrg1, Snx24, Aars1, Ptdss2, Slc9a2, Kcnip4, Fhip2a, Klf1,
Cyb5b, Mgrn1, Exph5, Ndor1, Atp6v0d2, Epha8, CXORF36, Flad1, Camkv, Arl3, Fads3, Mthfd1, Zswim5, Klhdc10, Qki, Tenm1, Slc7a11, Sfrp2, Pdzrn4, C8ORF46, Mthfs, Kansl1, Camta1, Kctd7, Gabarapl1,
Srsf7, Tollip, Hoxa7, Cox14, Klf6, Vsig10l, Slc35f2, Ctsc, Rab8b, Strn3, Dbh, Dgkq, Drc4, Tpt1, C8ORF37, Abhd6, Pkia, Nolc1, Septin8, Qprt, Gzf1, Tnn, Sike1, Parp8, Plod2,
Slc2a12, Fstl4, Wdr33, Fndc4, Kcnh8, Caln1, Map7d3, Pax6, Slc25a21, Shroom2, Otulin, Samd5, C1ORF116, KIAA1324L, Fosb, Kif1b, Spast, Pals1, Parp14, Foxj2, Mapk14, Lman1, Adk, Eif2s1, Relch,
Ss18l1, Dapk1, Gpr155, Ell, Sprtn, Mcts1, Paqr4, Gpihbp1, ZNF831, Mycbp2, Zfp516, Madd, Zscan22, Gk5, Tbc1d22b, Cert1, Bmf, Osbpl11, Ankrd23, Cacna2d2, Pdcd7, Acadsb, Tmem237, Tsc1, Emp2,
Smc1a, Dis3l, Axdnd1, Frmd4a, Scn4b, Sbk1, Pknox2, Tmem94, Ltv1, Prkar1b, Slc6a2, Nuggc, Ednra, Ube2k, Frem2, Cnot6, Herc3, Bcan, Dock8, Smad5, SLCO1A2, Lancl1, Foxred2, Alg10, Adamts5,
Lat, Dnajc30, Carnmt1, Sbspon, Eno1, Sowaha, Mknk2, Megf9, Nfx1, Psmd5, Qser1, Cdk17, Shisa9, Prkca, Ptpdc1, Pnma8b, Rcn2, Klhl28, Nek7, Irag1, Asb9, Gabra1, Sema5a, Twsg1, Lsm10,
Oxnad1, Dgke, Anp32e, Cdh13, Isg20l2, Creb5, Kit, Slc41a1, Trim66, Ect2l, Mtmr9, Cog3, Pigs, Tpbg, Erg, Axin1, Vgll3, Slc5a6, Il17rd, Capn12, Nav2, Vapb, C9ORF78, Bmpr1a, Rtn4rl1,
Kctd17, Itpr3, Fabp5, Pcdhac1, Kcnd1, Ocrl, Masp1, Bach2, KRTAP19-8, Rnd3, Xpnpep2, KRTAP4-12, Abhd2, Plekha6, Sec24b, Gnpnat1, Kpna4, Sbno1, Ms4a14, Nr3c2, Tafa3, Gabbr1, Shb, Uqcrb, Rims1,
Neurod4, Wasf3, Syndig1, Dlg5, Slc35e2, Inhbc, Megf8, Vapa, Lacc1, Mcemp1, C10ORF111, Slc31a1, Fchsd1, Nfat5, Foxe1, ZNF572, Bclaf3, Arb2a, Mtmr12, Cd79a, Cd300e, Scube2, Cry2, Fam204a, Gpam,
Opn5, Moxd1, Gsg1l, Pappa2, Taok3, Tcf24, Dynlrb1, Bicral, Dcp2, Ptbp3, Lpin1, Lefty2, C4ORF17, Jmjd8, Ptprz1, Il12b, Podxl, T, Hcn1, Gmnc, Sohlh1, KIAA1147, Adarb1, Itch, Kif20b,
Erlec1, Etnk1, Sumf2, Pou2f1, Pskh1, Marchf1, Pard6b, Adam23, Igf2bp3, Ttc8, Kat7, Tubb6, Atad3a, Lix1, Olfm3, Zfp24, Vcl, Stimate, Sptbn1, Snn, Ddah1, Gpr107, Atp2c1, Zxdc, Kcnq3,
Setd6, Ermp1, Fam32a, Nptxr, Dcbld2, B3galt4, Poldip2, Pdpn, Etv1, Ccnt2, Krtap19-3, Cplx2, Zdhhc23, Ppp1r16b, Rab3d, Pex10, Thbs1, Tnfsf15, Exoc7, Sap30bp, Zfp629, Dgkg, Pdc, Naa16, Esrrb,
Pla2g10, Cd55, Dusp10, Smoc2, Pgm2, Trim2, Trim36, Nudt18, Minar1, Klhl15, Atxn7l3, Kif18a, Dnajc15, Erc1, Tmem163, Gas7, Ranbp9, Tgm4, Ppie, Igsf9b, Slc17a6, Ahsa2, Antxr1, Zbtb43, Napepld,
Dcstamp, Setd1b, St6gal2, Phldb2, Setbp1, Ambra1, Slc22a23, Acaca, Lrfn2, Mroh9, Hectd2, Mapkap1, Abi2, Il17ra, Zhx3, Mier3, Vps53, Svip, Arpp19, Tab2, Desi2, Gfer, Cbx3, Man1a2, Ttc39c,
Klhl18, Scn11a, Sec14l1, Gdpd4, Map1lc3b, Tns3, Cmklr1, Ccl7, Mdfic, Cnih3, Clu, Cfap69, Fpgs, Itga9, Tbx4, Gle1, Txlna, Nktr, Dhx8, Pgm3, Ino80d, Nufip2, Trpm8, Rab18, Hs6st3,
Btc, Itm2c, Rnf152, Ppp3r1, Klkb1, Chst15, Tiam2, Swi5, Ptchd1, Ark2c, Clmn, Cmip, Cdc42bpb, Ksr2, Gatad2a, Stx11, Pcmtd1, Atpaf1, Tet1, Pclo, Cyp46a1, KIAA1107, HLA-DRB3, Cerk, Fstl5,
Clxn, Brap, Fam171a1, Ldlrad3, Peli2, Top3a, Kdsr, Pdxdc1, Cd274, Grin2d, Kcnma1, Ap3m1, Slc30a4, C5ORF22, Mbtd1, Stxbp5l, Ing1, Purb, Rbm33, Fut9, Zfp106, Vps4b, Supt7l, Zfx, Stx17,
Ezh1, Trim23, C19ORF12, Map6d1, Psip1, Frmd8, Pik3cg, Tiprl, Tmem268, C5ORF64, Usp31, Otogl, Cspg4, Arpc5, Zcchc24, Sftpb, Slc35c1, Tm9sf4, Isoc1, Ric8b, Grin2a, Foxa1, Trim25, Sec62, Kctd21,
Agpat5, Cpsf6, Ttc9, Marchf3, Zfp697, Canx, Socs5, Dop1b, Eri1, Niban1, Atf7ip2, Pdcd4, Slitrk4, Tat, Xylt1, ZNF780B, Tnrc6b, Map3k8, Slc25a22, Slc25a13, Atp12a, KIAA0040, Ube2g2, Cul5, Wscd1,
Brsk2, Tmem135, Cdr2, Cacna2d1, Fbln7, Snrnp200, Ppp1r12b, Ctc1, Sele, Mxra7, Nusap1, Rasal2, Spry3, Rbbp5, Ip6k1, Snx5, Tmprss11b, Kcne3, Hoxd13, Hmcn1, Fbxo32, Hnrnpk, Ro60, Dapp1, Glud1,
Gorasp1, Lysmd3, Dennd2c, Hhla1, Opcml, Clic6, Slc47a2, Slc5a12, Pde10a, Slc35g1, Ptpre, Socs6, Fam107a, Golga1, Trim29, Kctd5, Igsf1, Mcf2l, Jmy, Plin1, Icos, Ldlrad4, Ppme1, Syne1, Ralgps1,
Mstn, Calcr, Ireb2, Lrp2, Ulk2, Nr3c1, Igf1r, Slc17a8, Dlc1, Trafd1, Asph, Fam216b, Psapl1, Smarce1, Fnip1, Slc10a2, C6ORF223, Atxn1l, Ndfip2, Flywch1, Dcaf11, Cxcl13, Aak1, Rfx3, C10ORF105,
ZACN, CT62, Lgals8, Pcmtd2, Ptprb, Lonp2, Zfp664, Dennd6a, Ulk1, Csmd3, Scn3a, Rspo2, Nlk, Cpox, Dock2, Alkbh3, Ank3, Cnnm3, Rassf8, Nedd4, Prkg2, Fbxo41, Septin6, Duox2
